Organism: Mus musculus
Source: singleCellBase
Tissue: Embryonic fibroblasts

Markers, PMID 30712874 (33):
Atp5mc1, Bex1, Cdkn1c, Dbi, Dnaja1, Fam236f, Fthl17a, Gjb3, Gjb5, Hand1, Hat1, Hmgn1, Hmgn5, Hspb1, Hspe1, Krt19, Ldhb, Ldoc1, Magea9, Nup62cl, Phactr1, Phlda2, Plac1, Rhox12, Rhox5,
Rhox6, Rhox9, Selenoh, Sertad4b, Sin3b, Tex19.1, Trap1a, Ube2a

Cell type: Progenitor cells, Embryonic fibroblasts
Subtypes: Trophoblast progenitors
Papers: Optimal-Transport Analysis of Single-Cell Gene Expression Identifies Developmental Trajectories in Reprogramming
